Relations of Homo sapiens SMIM14 in curated interaction databases, through Pathway Commons

SMIM14 interacts with ELAVL1 (BioGRID) [PMID 19322201]; FATE1 (IntAct/BioGRID) [PMID 21516116, 32296183]; LSM4 (BIND/IntAct/BioGRID/HPRD) [PMID 15231747]; SGTA (IntAct/BioGRID) [PMID 32296183]; SLPI (IntAct/BioGRID) [PMID 32296183]; SPRED1 (IntAct) [PMID 32814053]; TMEM42 (IntAct/BioGRID) [PMID 32296183].